Organism: Mus musculus
Source: MSigDB 2026.2.Mm, Mammalian Phenotype Ontology

Members (15):
Gnas, Gcgr, Prep, Tnf, Snap25, Bcam, Bbs2, Pnpla2, Adora2a, Gaa, Rb1, Lta, Il1r1, Wdr11, Mc4r

Gene set: MP_INCREASED_BODY_MASS_INDEX
greater than normal average of a measure of weight for height
Exact source: MP:0006087
